Sandal gap
Homo sapiens, Human Phenotype Ontology gene annotations

A widely spaced gap between the first toe (the great toe) and the second toe.

Identifier: HP:0001852
Synonyms: Gap between 1st and 2nd toes; Gap between first and second toe; Increased space between first and second toes; Sandal gap between first and second toes; Space between great toe and second toe; Wide space between 1st, 2nd toes
Parent terms: is a Abnormal toe morphology

Genes with this phenotype in their diseases (112):
- RBBP8 (RB binding protein 8, endonuclease): Seckel syndrome (ORPHA:808, very frequent)
- NSD1 (nuclear receptor binding SET domain protein 1): Weaver syndrome (ORPHA:3447, occasional)
- IFT43 (intraflagellar transport 43): cranioectodermal dysplasia 3 (OMIM:614099, 1/2)
- SATB1 (SATB homeobox 1): KOHLSCHUTTER-TONZ SYNDROME-LIKE (OMIM:619229, 2/25)
- CENPE (centromere protein E): Seckel syndrome (ORPHA:808, very frequent)
- GMNN (geminin DNA replication inhibitor): Meier-Gorlin syndrome 6 (OMIM:616835)
- ELFN1 (extracellular leucine rich repeat and fibronectin type III domain containing 1): Dursun-Ozgul neurodevelopmental syndrome (OMIM:621344, 2/2)
- BMP2 (bone morphogenetic protein 2): short stature, facial dysmorphism, and skeletal anomalies with or without cardiac anomalies 1 (OMIM:617877, 8/11)
- NSMCE2 (NSE2 SUMO ligase component of SMC5/6 complex): Seckel syndrome (ORPHA:808, very frequent)
- ATR (ATR checkpoint kinase): Seckel syndrome 1 (OMIM:210600); Seckel syndrome (ORPHA:808, very frequent)
- ESCO2 (establishment of sister chromatid cohesion N-acetyltransferase 2): Roberts syndrome (ORPHA:3103, occasional)
- CTCF (CCCTC-binding factor): CTCF-related neurodevelopmental disorder (ORPHA:363611, frequent)
- COL11A2 (collagen type XI alpha 2 chain): Autosomal recessive otospondylomegaepiphyseal dysplasia (ORPHA:1427, occasional)
- TNNT3 (troponin T3, fast skeletal type): arthrogryposis, distal, type 2B2 (OMIM:618435)
- PIEZO2 (piezo type mechanosensitive ion channel component 2): arthrogryposis, distal, with impaired proprioception and touch (OMIM:617146, 7/9)
- BPTF (bromodomain PHD finger transcription factor): neurodevelopmental disorder with dysmorphic facies and distal limb anomalies (OMIM:617755, 1/10)
- SLC26A2 (solute carrier family 26 member 2): Atelosteogenesis type II (ORPHA:56304, frequent); Diastrophic dysplasia (ORPHA:628, frequent); atelosteogenesis type II (OMIM:256050)
- ABL1 (ABL proto-oncogene 1, non-receptor tyrosine kinase): congenital heart defects and skeletal malformations syndrome (OMIM:617602, 1/6)
- CRKL (CRK like proto-oncogene, adaptor protein): Distal 22q11.2 microdeletion syndrome (ORPHA:261330, occasional)
- DMRT2 (doublesex and mab-3 related transcription factor 2): spondylocostal dysostosis 7 (OMIM:621523, 1/1)
- NBN (nibrin): Nijmegen breakage syndrome (OMIM:251260, 7/11)
- DSP (desmoplakin): lethal acantholytic epidermolysis bullosa (OMIM:609638, 1/1)
- EBF3 (EBF transcription factor 3): Distal deletion 10q syndrome (ORPHA:96148, occasional)
- CEP63 (centrosomal protein 63): Seckel syndrome (ORPHA:808, very frequent)
- ROR2 (ROR family WNT receptor 2): Autosomal recessive Robinow syndrome (ORPHA:1507, occasional)
- CILK1 (ciliogenesis associated kinase 1): endocrine-cerebro-osteodysplasia syndrome (OMIM:612651, 6/6); Cranioectodermal dysplasia 6 (OMIM:621337, 4/5)
- TRAIP (TRAF interacting protein): Seckel syndrome (ORPHA:808, very frequent)
- ADNP (activity dependent neuroprotector homeobox): Helsmoortel-Van der Aa syndrome (ORPHA:404448, occasional); ADNP-related multiple congenital anomalies - intellectual disability - autism spectrum disorder (OMIM:615873, 1/10)
- NXN (nucleoredoxin): robinow syndrome, autosomal recessive 2 (OMIM:618529, 1/3); Autosomal recessive Robinow syndrome (ORPHA:1507, occasional)
- JKAMP (JNK1/MAPK8 associated membrane protein): neurodevelopmental disorder with seizures and impaired intellectual and language development (OMIM:621533, 1/1)
- SMOC1 (SPARC related modular calcium binding 1): Microphthalmia with limb anomalies (ORPHA:1106, very frequent); microphthalmia with limb anomalies (OMIM:206920, 3/4)
- REL (REL proto-oncogene, NF-kB subunit): 2p15p16.1 microdeletion syndrome (ORPHA:261349, occasional)
- XPO1 (exportin 1): 2p15p16.1 microdeletion syndrome (ORPHA:261349, occasional)
- SLC32A1 (solute carrier family 32 member 1): developmental and epileptic encephalopathy 114 (OMIM:620774, 1/4)
- IFT57 (intraflagellar transport 57): orofaciodigital syndrome 18 (OMIM:617927)
- NBAS (NBAS subunit of NRZ tethering complex): short stature-optic atrophy-Pelger-Huët anomaly syndrome (OMIM:614800, 26/34)
- FBXW11 (F-box and WD repeat domain containing 11): neurodevelopmental, jaw, eye, and digital syndrome (OMIM:618914, 2/7)
- CUL4B (cullin 4B): intellectual developmental disorder, X-linked, syndromic, Cabezas type (OMIM:300354, 11/13); X-linked intellectual disability, Cabezas type (ORPHA:85293, frequent)
- PLK4 (polo like kinase 4): Seckel syndrome (ORPHA:808, very frequent)
- TBC1D32 (TBC1 domain family member 32): Alsahan-Harris syndrome (OMIM:621307, 3/6)
- EFNB1 (ephrin B1): Craniofrontonasal dysplasia (ORPHA:1520, frequent)
- CANT1 (calcium activated nucleotidase 1): Desbuquois dysplasia 1 (OMIM:251450)
- ATRIP (ATR interacting protein): Seckel syndrome (ORPHA:808, very frequent)
- MAN2C1 (mannosidase alpha class 2C member 1): congenital disorder of deglycosylation 2 (OMIM:619775, 1/5)
- BCOR (BCL6 corepressor): microphthalmia, syndromic 2 (OMIM:300166, 2/3)
- AEBP1 (AE binding protein 1): Classical-like Ehlers-Danlos syndrome type 2 (ORPHA:536532, occasional)
- SUZ12 (SUZ12 polycomb repressive complex 2 subunit): Weaver syndrome (ORPHA:3447, occasional)
- VPS13B (vacuolar protein sorting 13 homolog B): Cohen syndrome (ORPHA:193, very frequent)
- SALL4 (spalt like transcription factor 4): Duane-radial ray syndrome (OMIM:607323); Acro-renal-ocular syndrome (ORPHA:959, frequent)
- NIN (ninein): Seckel syndrome (ORPHA:808, very frequent)
- HEATR3 (HEAT repeat containing 3): Diamond-Blackfan anemia 21 (OMIM:620072, 1/6)
- CEP152 (centrosomal protein 152): Seckel syndrome (ORPHA:808, very frequent)
- HERC2 (HECT and RLD domain containing E3 ubiquitin protein ligase 2): developmental delay with autism spectrum disorder and gait instability (OMIM:615516)
- TRIO (trio Rho guanine nucleotide exchange factor): intellectual developmental disorder, autosomal dominant 44, with microcephaly (OMIM:617061, 1/4)
- YY1 (YY1 transcription factor): Gabriele-de Vries syndrome (ORPHA:506358, occasional); Gabriele de Vries syndrome (OMIM:617557, 1/7)
- H4C9 (H4 clustered histone 9): Tessadori-Van Haaften neurodevelopmental syndrome 4 (OMIM:619951, 1/3)
- DCPS (decapping enzyme, scavenger): Al-Raqad syndrome (OMIM:616459, 3/3)
- MTX2 (metaxin 2): mandibuloacral dysplasia progeroid syndrome (OMIM:619127, 2/7)
- MEIS2 (Meis homeobox 2): cardiac malformation, cleft lip/palate, microcephaly, and digital anomalies (OMIM:600987, 1/1)
- FLNB (filamin B): atelosteogenesis type III (OMIM:108721)
- GALNT2 (polypeptide N-acetylgalactosaminyltransferase 2): congenital disorder of glycosylation, type iit (OMIM:618885)
- EP300 (EP300 lysine acetyltransferase): Menke-Hennekam Syndrome 2 (OMIM:618333, 1/2)
- DNA2 (DNA replication helicase/nuclease 2): Seckel syndrome (ORPHA:808, very frequent)
- BCR (BCR activator of RhoGEF and GTPase): Distal 22q11.2 microdeletion syndrome (ORPHA:261330, occasional)
- CEP295 (centrosomal protein 295): Seckel syndrome (ORPHA:808, very frequent)
- WBP4 (WW domain binding protein 4): NEURODEVELOPMENTAL DISORDER WITH HYPOTONIA, FEEDING DIFFICULTIES, FACIAL DYSMORPHISM, AND BRAIN ABNORMALITIES (OMIM:620852, 1/4)
- KDM2B (lysine demethylase 2B): neurodevelopmental disorder with congenital cardiac defects and variable renal and ocular abnormalities (OMIM:621474, 2/2)
- NUP85 (nucleoporin 85): Seckel syndrome (ORPHA:808, very frequent)
- TRAF7 (TNF receptor associated factor 7): cardiac, facial, and digital anomalies with developmental delay (OMIM:618164, 5/42)
- BCL11A (BCL11 transcription factor A): 2p15p16.1 microdeletion syndrome (ORPHA:261349, occasional)
- RAI1 (retinoic acid induced 1): PMP22-RAI1 contiguous gene duplication syndrome (ORPHA:477817, occasional)
- SETBP1 (SET binding protein 1): intellectual developmental disorder, autosomal dominant 29 (OMIM:616078, 1/6)
- FLNA (filamin A): Otopalatodigital syndrome type 1 (ORPHA:90650, very frequent); otopalatodigital syndrome type 1 (OMIM:311300)
- COL1A2 (collagen type I alpha 2 chain): Cardiac-valvular Ehlers-Danlos syndrome (ORPHA:230851, occasional)
- FBXO11 (F-box protein 11): intellectual developmental disorder with dysmorphic facies and behavioral abnormalities (OMIM:618089, 3/20)
- SMARCA2 (SWI/SNF related BAF chromatin remodeling complex subunit ATPase 2): Nicolaides-Baraitser syndrome (ORPHA:3051, frequent); intellectual disability-sparse hair-brachydactyly syndrome (OMIM:601358, 3/3)
- IGF1R (insulin like growth factor 1 receptor): growth delay due to insulin-like growth factor I resistance (OMIM:270450)
- DDX59 (DEAD-box helicase 59): orofaciodigital syndrome V (OMIM:174300, 1/3)
- PRKG2 (protein kinase cGMP-dependent 2): acromesomelic dysplasia 4 (OMIM:619636, 1/2)
- SETD5 (SET domain containing 5): intellectual disability-facial dysmorphism syndrome due to SETD5 haploinsufficiency (OMIM:615761, 1/2)
- PCNT (pericentrin): Seckel syndrome (ORPHA:808, very frequent)
- B3GAT3 (beta-1,3-glucuronyltransferase 3): Larsen-like syndrome, B3GAT3 type (OMIM:245600, 6/13)
- MBD5 (methyl-CpG binding domain protein 5): 2q23.1 microdeletion syndrome (ORPHA:228402, frequent); intellectual developmental disorder, autosomal dominant 1 (OMIM:156200, 1/1)
- RNU5B-1 (RNA, U5B small nuclear 1): neurodevelopmental disorder with seizures and joint laxity (OMIM:621302, 1/4)
- KAT6A (lysine acetyltransferase 6A): autosomal dominant intellectual disability-craniofacial anomalies-cardiac defects syndrome (OMIM:616268, 1/5)
- NAA10 (N-alpha-acetyltransferase 10, NatA catalytic subunit): Ogden syndrome (OMIM:300855, 1/8)
- RFX7 (regulatory factor X7): intellectual developmental disorder, autosomal dominant 71, with behavioral abnormalities (OMIM:620330, 1/14)
- UGGT1 (UDP-glucose glycoprotein glucosyltransferase 1): Congenital disorder of glycosylation, type IICC (OMIM:621381, 1/11)
- TBX4 (T-box transcription factor 4): 17q23.1q23.2 microdeletion syndrome (ORPHA:261279, occasional); coxopodopatellar syndrome (OMIM:147891)
- CHST3 (carbohydrate sulfotransferase 3): Larsen-like syndrome, B3GAT3 type (OMIM:245600, 6/13)
- SMARCD2 (SWI/SNF related BAF chromatin remodeling complex subunit D2): specific granule deficiency 2 (OMIM:617475, 2/3)
- LTBP4 (latent transforming growth factor beta binding protein 4): cutis laxa with severe pulmonary, gastrointestinal and urinary anomalies (OMIM:613177, 2/4)
- PPFIA3 (PPFI scaffold protein A3): PPFIA3-related neurodevelopmental disorder (OMIM:621122, 1/3)
- COX7B (cytochrome c oxidase subunit 7B): linear skin defects with multiple congenital anomalies 2 (OMIM:300887, occasional)
- SMARCE1 (SWI/SNF related BAF chromatin remodeling complex subunit E1): Coffin-Siris syndrome 5 (OMIM:616938)
- CPAP (centrosome assembly and centriole elongation protein): Seckel syndrome (ORPHA:808, very frequent)
- IFT52 (intraflagellar transport 52): short-rib thoracic dysplasia 16 with or without polydactyly (OMIM:617102)
- PIK3CA (phosphatidylinositol-4,5-bisphosphate 3-kinase catalytic subunit alpha): CLOVES syndrome (OMIM:612918, 4/6); CLOVES syndrome (ORPHA:140944, frequent)
- ARID1B (AT-rich interaction domain 1B): Coffin-Siris syndrome 1 (OMIM:135900, 2/9)
- ALG12 (ALG12 alpha-1,6-mannosyltransferase): ALG12-congenital disorder of glycosylation (OMIM:607143, 1/1); ALG12-CDG (ORPHA:79324, occasional)
- ARID1A (AT-rich interaction domain 1A): intellectual disability, autosomal dominant 14 (OMIM:614607, 1/1)
- DPM1 (dolichyl-phosphate mannosyltransferase subunit 1, catalytic): DPM1-CDG (ORPHA:79322, occasional)
- MAPK1 (mitogen-activated protein kinase 1): Distal 22q11.2 microdeletion syndrome (ORPHA:261330, occasional)
- MED16 (mediator complex subunit 16): Guillouet-Gordon syndrome (OMIM:621220, 3/3)
- SVIL (supervillin): myofibrillar myopathy 10 (OMIM:619040, 2/4)
- CHST11 (carbohydrate sulfotransferase 11): osteochondrodysplasia, brachydactyly, and overlapping malformed digits (OMIM:618167, 4/10)
- CREBBP (CREB binding lysine acetyltransferase): Menke-Hennekam syndrome (ORPHA:592574, frequent); Menke-Hennekam syndrome 1 (OMIM:618332, 9/24)
- RHOA (ras homolog family member A): ectodermal dysplasia with facial dysmorphism and acral, ocular, and brain anomalies (OMIM:618727, 1/7)
- EZH2 (enhancer of zeste 2 polycomb repressive complex 2 subunit): Weaver syndrome (ORPHA:3447, occasional)
- TRIP12 (thyroid hormone receptor interactor 12): Clark-Baraitser syndrome (OMIM:617752)
- KDM6B (lysine demethylase 6B): neurodevelopmental disorder with coarse facies and mild distal skeletal abnormalities (OMIM:618505, 1/1)
- TCF20 (transcription factor 20): developmental delay with variable intellectual impairment and behavioral abnormalities (OMIM:618430, 1/2)

Genes in whose patients this phenotype was looked for and not seen (1):
- ARID2 (AT-rich interaction domain 2): Coffin-Siris syndrome 6 (OMIM:617808, 0/2)
